Organism: Homo sapiens
Source: Enrichr library Cancer Cell Line Encyclopedia
Set type: genes highly expressed in a cancer cell line relative to other lines
Resource: https://portals.broadinstitute.org/ccle/home

Genes (75):
- ALDH1A2 (aldehyde dehydrogenase 1 family member A2)
- CLDN15 (claudin 15)
- LRRN4 (leucine rich repeat neuronal 4)
- PIEZO2 (piezo type mechanosensitive ion channel component 2)
- LOC285768
- KCTD4 (potassium channel tetramerization domain containing 4)
- SMPD3 (sphingomyelin phosphodiesterase 3)
- SILC1 (sciatic injury induced lincRNA upregulator of SOX11)
- KLK11 (kallikrein related peptidase 11)
- HTR2B (5-hydroxytryptamine receptor 2B)
- SBSPON (somatomedin B and thrombospondin type 1 domain containing)
- SAA3P (serum amyloid A3, pseudogene)
- GPER1 (G protein-coupled estrogen receptor 1)
- ANKRD37 (ankyrin repeat domain 37)
- LACC1 (laccase domain multifunctional purine nucleosidase 1)
- RGS3 (regulator of G protein signaling 3)
- SLC13A1 (solute carrier family 13 member 1)
- KDR (kinase insert domain receptor)
- SLC7A7 (solute carrier family 7 member 7)
- BFSP1 (beaded filament structural protein 1)
- PLXDC2 (plexin domain containing 2)
- SARM1 (sterile alpha and TIR motif containing 1)
- CSF1 (colony stimulating factor 1)
- CD200 (CD200 molecule)
- PRR9 (proline rich 9)
- RAB17 (RAB17, member RAS oncogene family)
- FBXO2 (F-box protein 2)
- SLC7A4 (solute carrier family 7 member 4)
- ARHGEF26 (Rho guanine nucleotide exchange factor 26)
- FOXS1 (forkhead box S1)
- VPS37A (VPS37A subunit of ESCRT-I)
- OLFML1 (olfactomedin like 1)
- SCARF2 (scavenger receptor class F member 2)
- MYRF (myelin regulatory factor)
- LOC728978
- LOC100379224
- DAW1 (dynein assembly factor with WD repeats 1)
- UBTD1 (ubiquitin domain containing 1)
- CALB2 (calbindin 2)
- ARL9 (ARF like GTPase 9)
- C2CD3 (C2 domain containing 3 centriole elongation regulator)
- UPK3B (uroplakin 3B)
- GAL3ST1 (galactose-3-O-sulfotransferase 1)
- B3GAT1 (beta-1,3-glucuronyltransferase 1)
- ZNF641 (zinc finger protein 641)
- VTN (vitronectin)
- LINC02901 (long independently transcribed non-coding RNA 2901)
- GATA5 (GATA binding protein 5)
- LOC643650
- CHD5 (chromodomain helicase DNA binding protein 5)
- POTEKP (POTE ankyrin domain family member K, pseudogene)
- SYNPO2L (synaptopodin 2 like)
- CRB2 (crumbs cell polarity complex component 2)
- KLHL4 (kelch like family member 4)
- PTGIS (prostaglandin I2 synthase)
- HAS1 (hyaluronan synthase 1)
- WNT2B (Wnt family member 2B)
- TMEM37 (transmembrane protein 37)
- GPR75 (G protein-coupled receptor 75)
- ATP8B5P (ATPase phospholipid transporting 8B5, pseudogene)
- ANKRD2 (ankyrin repeat domain 2)
- PEAR1 (platelet endothelial aggregation receptor 1)
- CARNS1 (carnosine synthase 1)
- MYH15 (myosin heavy chain 15)
- ST6GALNAC5 (ST6 N-acetylgalactosaminide alpha-2,6-sialyltransferase 5)
- DNAJB8 (DnaJ heat shock protein family (Hsp40) member B8)
- BICDL1 (BICD family like cargo adaptor 1)
- ECM2 (extracellular matrix protein 2)
- MRGPRF (MAS related GPR family member F)
- FGF18 (fibroblast growth factor 18)
- ARSI (arylsulfatase family member I)
- REC8 (REC8 meiotic cohesin complex component)
- BDKRB1 (bradykinin receptor B1)
- NPPB (natriuretic peptide B)
- RNF214 (ring finger protein 214)

Gene set: ISTMES2 PLEURA
